MP:0008279 arrest of spermiogenesis
Mus musculus, Enrichr library MGI Mammalian Phenotype 2017

Set type: genes associated with a phenotype

Genes (13):
Boll Gtf2a1 Ppp1cc Chd5 Tbpl1 Rbm5 Fads2 Pafah1b1 H3f3b Ehd1 Cadm1 Map2 Dhh
